microRNA set: regulation of DNA repair
Species: Homo sapiens
Database: miEAA, miRPathDB GO Biological process mature

microRNAs (15):
- hsa-miR-133a-5p
- hsa-miR-133b
- hsa-miR-138-5p
- hsa-miR-193b-3p
- hsa-miR-21-5p
- hsa-miR-219a-5p
- hsa-miR-34a-5p
- hsa-miR-361-5p
- hsa-miR-374c-3p
- hsa-miR-4727-3p
- hsa-miR-490-5p
- hsa-miR-543
- hsa-miR-548at-5p
- hsa-miR-615-3p
- hsa-miR-708-5p
